# MP:0010418 perimembraneous ventricular septal defect

Organism: Mus musculus
Source: Enrichr library MGI Mammalian Phenotype 2017
Set type: genes associated with a phenotype

Genes (49):
Odad2, Ece1, Ap2b1, Fras1, Smad6, Gbx2, Ep300, Ror2, Prickle1, Myh10, Ackr3, Pdgfrb, Dnm2, Sema3c, Qrich1, Rpgrip1l, Gpc3, Mrtfb, Fgfrl1, Cxcr4, Adam19, Cxcl12, Pds5a, Tgfb2, Crebbp,
Fgfr2, Slit2, Ltbp1, Hey2, Pds5b, Tbx5, Hectd1, Matr3, Rere, Sox4, Ephb4, Nsd2, Tll1, Tbx1, Fbln1, Adamts6, Fgf15, Lrp2, Dctn5, Sufu, Zbtb14, Smarca4, Ntf3, Bmp4
